Organism: Homo sapiens
Source: Harmonizome dataset CCLE Cell Line Gene Expression Profiles
Set type: cell line
Association: gene-cell line associations by differential expression of gene across cell lines
Measurement: gene expression by microarray

High expression (509):
GP5 RASAL1 EIPR1 SLFNL1 VPS26B ZNF425 CD247 WNT16 FGF16 NIN TSC22D4 PRKCZ ACAD8 LOC100128993 GLT1D1 SP4 AUTS2 MAPKAPK2 RCBTB1 LRRC3B CD19 EBF1 CMTM7 KCNJ12 NRG3
DDX54 KCNMB1 NFKB1 ODC1 CFAP44 CMTM8 MTCL1 PARP1 DYRK3 PNP ARPC5 IGHV3-23 SGSM3 MGC24103 ZNF786 XKR4 MERTK MEGF11 PTCHD1 PHACTR3 IGLV1-40 VIPR2 GZMK C1QTNF4 IGHV3-7
KCNK9 MYOM1 SYNE3 TMEM131L SH2D4B CD58 ZNF398 BTBD6 LINC02693 PCBP1-AS1 TUT4 GPR32 LOC730101 ISM1 PLEKHG4B CIAO3 DLEU2 ADAM33 APBA1 NSMCE1 RAG2 CCDC81 IL12RB2 CHST6 NCAPD3
LOC100506459 PHF11 SUN2 FLI1 AASS KANK1 POLE BRF1 PRDX1 DPYSL4 SCARF1 HSF5 PARP15 ITIH4 FBRSL1 SNX29 BLNK DOK3 CORO2B BLK CLEC14A THYN1 RGMA WAPL MYT1L
ARL11 P2RY14 CAPSL LSM7 NSG1 TCERG1L SPPL2B VWCE LRRC15 TASL STK38 URB2 ZNF417 PNLIP MAP3K1 UBQLNL POU2F1 ITGA4 ADCY5 IGHV3-72 SORBS1 IGLV3-1 DCLRE1C VPREB3 ZIK1
UBASH3B CDK9 FLJ38379 PBX1 TNFRSF13C LAT2 IRAG2 CD101 CHST15 VPREB1 DRAXIN PRR5L RAG1 AMOT RRN3P3 TLE4 SCMH1 HTRA3 HPS4 CPXM1 MSH6 BCR SLC2A11 EFCAB5 LRRC70
CUL1 FPGS TTF1 CTCF MT1X OPALIN OTOR LRFN2 TTC7A CTC1 DNTT LOC653739 TCL1A B3GALNT2 EZH2 PRG3 PIK3AP1 LDLRAD4 PTBP2 NRIP1 NFATC2IP LOC100506606 DCHS2 ELK4 SPTLC3
FLT1 ANKS1B LOC100128751 SYCP2L SLC41A1 HCG22 SREK1 KLHL2 TSGA10IP MIER3 LOC100506071 NCF4 LOC441179 TOP2B SLC43A2 LCN8 ODF2 TBC1D14 CHURC1 ZHX2 RMI1 SMYD2 ZNF22 TMEM121 RCC2
MYBPH TIFAB LRCH4 OFD1 QRSL1 LOC100130503 FBXW4P1 KDM1B VAV3 TPH1 ERG SLAMF1 SRGAP2 PIK3CD NEURL1B MYRIP NKD2 SNX2 LINC00305 GZMA CD96 CREBBP TCL6 ABHD17B PTPRE
F13A1 KMO IGLV2-14 TAFA1 NPY FGF9 MDGA2 MEF2C IBA57 RGL1 TEP1 FAM111A AKAP9 APBB1IP MIR600HG RASSF2 LTK PLEKHO1 ZAN RBM48 GABPB1 ARL9 ARID1B ZNF107 LIN9
SPICE1 MRPS14 COP1 RNF208 AKAP7 TCHP USP34 DIS3L LOC100505549 APEX1 CYFIP2 TENM4 SNHG7 BARD1 IL7R SND1-IT1 RCSD1 KDM4C DCANP1 HMHB1 HTT PRL SRSF6 TERF2 PAN3
LOC100130100 TUBGCP5 PITPNM2 IGLL1 ZNF296 DDN KANK3 DIPK1B EGFEM1P CEACAM21 LRRC8C INSR LCN10 PDLIM1 LOC100130219 ZCCHC7 LOC100130458 POGK ARLN SMARCD1 ZNF41 LOC728175 MCF2 RSBN1L MPP1
RABGAP1L DTNBP1 ADAD2 C3orf38 NOP53 RORB ZNF100 KDM2B FERMT3 ABHD15 CACNG4 JADE3 UBA7 ATRNL1 BAHD1 LOC100505878 ZSCAN2 GPATCH2 FAM30A EFHC1 CENPC ZNF3 CPNE2 NUP205 SETX
ERO1B LEF1 TCF4 SYNPO C3orf62 HNRNPM CATSPERE ZNF135 MAD2L2 UPF2 PRPF38B RBM5 GRK2 POLR2A SCAF8 IGHV3-9 CHD1 ASPRV1 CCDC158 SUSD6 H2BW2 RB1 ACKR5 ZNF70 ITGA9
ITIH3 STIM2 RTN4RL1 KIF15 SSBP2 MME TMEM256 PDS5A INTS6L ZSCAN16 DESI2 NLRP3 C15orf32 LPAR5 CYBC1 PLEKHF2 MYB ATM CASP2 CDC14A CASC15 TBC1D4 TFEB KIAA0586 ZNF771
TERT RTKN2 TCL1B SAFB2 ZNF512 HNRNPDL ZNF766 RPL28 ASXL2 IMPDH2 MYOZ3 SPACDR GAB1 FBXW7 ANKLE2 SERHL2 CERK CPM DBH-AS1 PATZ1 GPX7 CYFIP1 GIMAP2 ZBTB18 BANK1
MELTF KIF12 LOC729173 PGGHG MKI67 TTC39C NCOA5 NRM KMT2E GALNT2 CLEC2D FAM124A AP3B1 NSUN5 NRN1 SLC22A16 SZT2 ZBTB33 SPTA1 EMB PINX1 ADGRF3 MTF2 PACC1 CCND3
BNC2 NUB1 SLAIN1 NIFK LINC02909 ING3 SH3RF3 NR2C2 ADAD1 ZNF493 LOC400654 RUNX1-IT1 ZSWIM6 HNRNPF NIPSNAP3B MARCHF3 SHOC2 PITPNC1 IGLV7-43 ZFTA RBM12 POLA1 R3HCC1L ZBTB1 SRRD
TIA1 CXCR4 ZNF610 DOCK10 ARPP21 COG2 ELFN2 ZNF789 FYTTD1 NKAIN3 NGLY1 MSX1 ZCCHC18 MATR3 YPEL1 FOXP1-IT1 TMEM243 INTS7 MILR1 MSRA ARHGEF11 ALDH5A1 CHML TNFSF4 CLTCL1
ZNF232 ZNF681 MXD3 CELF2 ZNF212 SMARCA4 KDM3B ZNF746 LAIR1 BACH2 ITGB1BP2 FLT4 TRAPPC8 ARRDC2 CD53 PIK3CG S1PR4 ANKMY1 CHD3 CYTH1 NTN1 BAHCC1 MLIP RBM10 PRKCH
ZNF671 WDPCP MORC2-AS1 FBXO41 SMARCE1 RBM4B RAD54L2 IGHM CFAP47

Low expression (329):
CEBPB, CORO1C, LYSET, QSOX2, BIRC6, ZXDB, GOLGA5, SSH1, PURB, HES5, DPY30, SNX3, HUS1, TET2, SLC35E1, TMEM74, RHOBTB2, RASA2, TMED4, SNORD114-3, CDC34, MXI1, ANXA5, NDUFB5, PATE1,
CBY1, RYK, NOS3, PEX11A, EGR4, UFL1, AMZ2, SFTPD, EEF1AKMT2, LOC100506175, DTD1, DSTYK, FTHL17, C1orf53, HERPUD2, HTR1E, SEC61G, YAE1, PSMG3, UNC50, MEIS2, ECE1, DLX4, DAD1, AADAT,
PLEKHA8, RIOX2, C7orf25, TRIB3, LOC642852, YIPF4, NDFIP2, CRLF1, KRTCAP2, RP9, MRPS17, LCLAT1, NT5C3A, SLC12A3, TCTN1, NLRP2, BHLHE40, CTTN, PIP4K2C, RNF121, RARS2, FKBP14, DSTN, SYAP1, PDHA1,
ATRAID, RAC1, PCP2, PTMS, PDIA5, ZNF112, FBXO24, NUDCD3, PSG3, ACMSD, RHOJ, RSPO4, NR2E1, ZIM3, POLR2H, BCAR1, GPHN, AGAP3, HNRNPLL, BSG, NDFIP1, SMAD6, LACTB2, DCUN1D1, DNAJB11,
GNPDA1, ABCC10, ZDHHC4, SPECC1, PDXK, MRPL41, SCN4A, R3HDM4, CHLSN, TLE3, LOC727944, VPS37D, LY6D, DCLRE1A, SENP2, ARL1, SLC30A6, EPN2, SSBP4, HSF4, CD276, MAPK8IP1, MATN4, NBEAL1, AACS,
RALA, DNAJB2, RILPL1, RWDD1, STXBP5, DHCR24, EXT1, GALNT11, LYSMD1, AVL9, WFIKKN1, CDC42EP3, SLC17A5, LOC100128653, CKB, MAP3K20, PLXNB3, CCL27, BTBD7, DNAAF5, MALSU1, CHPF, YIF1A, ZFAND2A, DUSP8,
PGM3, KDELR2, TAX1BP1, DCAF4, EMC10, LINC00473, PSMD2, PIP4K2A, IRF2BPL, TMEM106B, EHD4, ANKRD26, NPDC1, TMCC2, RP9P, CMTM4, MANEA, LOC100507630, LOC646762, SMIM29, DMRTA1, KIAA1671, LMNA, OTUB2, GLIS3-AS1,
SPIN3, MPP2, FAM174A, PCDHB11, THEM6, PLEKHS1, TOMM7, LOC100287896, LOC100507277, WHRN, CTIF, OTX1, MORN4, SGCG, URGCP, KIF3B, TNFAIP1, TSPAN6, GGACT, GNAO1, LOC100507156, NCOR2, SNX13, MAP3K13, MRPL47,
YKT6, SUMF2, TTC38, PRLH, LAMP2, TMBIM1, PLEKHA1, THAP10, NANOS1, GARS1, TMC7, OTP, PHLDA2, SLC6A3, DHH, B9D1, TSEN34, CTSD, MRGPRX3, PRDX5, CCDC47, TSPYL1, DUSP3, R3HDM2, CCDC110,
RMDN2, RBFOX2, VPS37C, CDH24, PLEC, FKBP4, TRIQK, IGF2BP3, EI24, KRTAP4-4, TMED3, RBAK, TLDC2, ATP6V0A1, RAB6B, RNF126, CLEC2L, PIWIL1, BMPR1A, C1GALT1C1, LMLN, KLHL27, LMTK1, IL13RA1, POU5F2,
SNX7, CEBPD, SAYSD1, SKI, FGB, CCDC152, NBR1, NOS1AP, IFT43, LGALS3, ARHGEF3, TBL1X, BIRC2, NFS1, VPS41, LIAT1, RAC3, MRPL32, TRIP11, DNPH1, MORN2, TBC1D12, DMWD, HAGLR, LINC01549,
EGR1, CDIN1, CYSTM1, FAM177A1, HS1BP3, KBTBD2, UBE2H, CDK20, CLIC3, TMEM41A, FAM167A-AS1, DMRTB1, GAS2L1, SH3BP5, CSTB, PRMT8, ITPKC, AKIRIN2, SNORC, GINM1, COQ3, SHB, DZIP1L, DDAH1, PARL,
TMEM205, GIPC1, PGRMC1, PPP2CB, IBTK, MEAK7, AMZ2P1, NIPSNAP2, RRAS2, NAT8, PSTPIP2, ZNF239, MEIS3, MRM2, SCRN1, RPF2, PRDX4, HES1, GPER1, CNIH4, ABCC9, TEAD1, TNFRSF12A, RBM46, FAM182B,
HINT3, ALKBH2, ZCRB1, RHOB

Gene list: KASUMI2
